# Eara

Organism: Caenorhabditis elegans
Source: WormBase anatomy annotations

embryonic cell

Genes expressed here (12):
- F22B7.9 (uncharacterized protein): WBPaper00002318
- elt-2 (Transcription factor elt-2): WBPaper00040986; WBPaper00003129
- pha-4 (Defective pharyngeal development protein 4): WBPaper00040986; WBPaper00002565; WBPaper00031983
- med-1 (GATA-type domain-containing protein): WBPaper00004636
- nhr-79 (Nuclear hormone receptor family member nhr-79;Nuclear receptor domain-containing protein): WBPaper00040986; WBPaper00005281
- hlh-2 (Helix-loop-helix protein hlh-2): WBPaper00002826
- rsks-1 (Ribosomal protein S6 kinase beta): WBPaper00005281
- B0228.7 (S-methyl-5'-thioadenosine phosphorylase): uncertain, WBPaper00002318
- unc-32 (V-type proton ATPase 116 kDa subunit a 1): WBPaper00002318
- F53H8.3 (Major facilitator superfamily (MFS) profile domain-containing protein): WBPaper00005281
- hcp-3 (Histone H3-like centromeric protein hcp-3): uncertain, WBPaper00005281
- srh-2 (G protein-coupled receptor;Serpentine Receptor, class H): WBPaper00002197

Genes expressed here: WBPaper00040986 (33):
mel-28, T22C8.3, lgmn-1, nhr-68, F16B12.6, ceh-21, ges-1, mml-1, pbrm-1, ceh-41, rbm-26, C25D7.10, dpy-31, sma-9, sup-37, his-72, hmg-1.2, swsn-7, die-1, pgp-2, lir-2, tbx-11, saeg-2, dhhc-10, egl-27,
nhr-69, zip-9, R144.3, attf-2, fkh-4, eef-1A.1, myrf-2, tps-2

Identifier: WBbt:0006161
Parent terms: is a E lineage cell; is a embryonic cell
